# intraciliary transport particle B binding

Organism: Rattus norvegicus
Source: Gene Ontology annotations
Aspect: molecular function
Evidence codes: IBA biological aspect of ancestor; IEA electronic annotation; ISO sequence orthology

Binding to an intraciliary transport particle B (IFT B) complex.

Genes annotated directly (8):
- Katnip (katanin interacting protein): enables, IEA; ISO
- Kif3a (kinesin family member 3a): enables, ISO
- Ift56 (intraflagellar transport 56): enables, IBA; IEA; ISO
- Ift70b (intraflagellar transport 70B): enables, IBA
- Ift70a2 (intraflagellar transport 70A2): enables, IBA; IEA
- Kif3b (kinesin family member 3B): enables, ISO
- Ift70a1 (intraflagellar transport 70A1): enables, ISO
- Kifap3 (kinesin-associated protein 3): enables, IEA; ISO

Identifier: GO:0120170
Synonyms: intraciliary transport complex B binding; intraflagellar transport complex B binding; intraflagellar transport particle B binding
Parent terms: is a protein-containing complex binding
